Organism: Mus musculus
Source: miEAA, GO Annotations indirect mature

microRNAs (1):
- mmu-miR-7b-5p

microRNA set: centrosome-templated microtubule nucleation (GO:0090222)
